urea cycle disorder
Homo sapiens, DISEASES (Jensen lab), knowledge channel; confidence from 1 to 5

An amino acid metabolic disorder that involves a deficiency of one of the enzymes in the urea cycle which is responsible for removing ammonia from the blood stream.

Identifier: DOID:9267
Synonyms: disorder of metabolism of ornithine, citrulline, argininosuccinic acid, arginine and ammonia; disorder of urea cycle metabolism; inborn urea cycle disorder; inborn urea cycle disorders; urea cycle defect; urea cycle disorders
Parent terms: is a Metabolic Brain Diseases, Inborn; is a amino acid metabolic disorder
Child terms with annotated genes: 3-methylcrotonyl-CoA carboxylase deficiency (2); ornithine translocase deficiency (1); N-acetylglutamate synthase deficiency (1); argininosuccinic aciduria (1); ornithine carbamoyltransferase deficiency (1); citrullinemia (2); hyperargininemia (1); carbamoyl phosphate synthetase I deficiency disease (1)

Genes annotated directly: confidence 5, MedlinePlus (6):
- ARG1 (arginase 1)
- ASS1 (argininosuccinate synthase 1)
- CPS1 (carbamoyl-phosphate synthase 1)
- NAGS (N-acetylglutamate synthase)
- OTC (ornithine transcarbamylase)
- SLC25A13 (solute carrier family 25 member 13)

Further genes annotated to more specific terms (4):
SLC25A15, MCCC2, MCCC1, ASL
